# AC097500.2

Organism: Homo sapiens
Source: miEAA, NPInter mature

microRNAs (2):
- hsa-miR-335-3p
- hsa-miR-378c
